Organism: Candida parapsilosis CDC317
Source: Gene Ontology annotations
Aspect: molecular function
Evidence codes: IEA electronic annotation

Genes annotated directly (2):
- MKC1: enables, IEA
- CEK2 (Cek2p): enables, IEA

GO term: MAP kinase activity
Catalysis of the reaction: protein + ATP = protein phosphate + ADP. This reaction is the phosphorylation of proteins. Mitogen-activated protein kinase; a family of protein kinases that perform a crucial step in relaying signals from the plasma membrane to the nucleus. They are activated by a wide range of proliferation- or differentiation-inducing signals; activation is strong with agonists such as polypeptide growth factors and tumor-promoting phorbol esters, but weak (in most cell backgrounds) by stress stimuli.
Identifier: GO:0004707
Synonyms: ERK1; mitogen activated kinase activity
Parent terms: is a protein serine/threonine kinase activity
